ZNF318 (zinc finger protein 318)
Homo sapiens, ChEA3, ReMap ChIP-seq library

Content: genes near the strongest ChIP-seq peaks of the factor, merged over experiments

Putative targets (1446):
MALAT1, UBC, MIR5188, KLF6, RNU6-927P, BHLHE40-AS1, DDIT4, DDIT4-AS1, BHLHE40, DLGAP1-AS2, DLGAP1-AS1, H4C8, ZC3HAV1, KDM6B, BTN3A2, NEAT1, FTH1, KLF9, TRIM69, H4C2, GADD45A, H4C1, SNORD3J, H3C1, HES1,
GTPBP2, MAD2L1BP, LINC00870, SCARB1, H1-1, B2M, HNRNPF, PATL2, RNU6-1138P, RNU6-761P, BBC3, H3C2, ID3, PXN, LINC01970, MIR612, PPP1R15A, SCYL1, ZKSCAN3, DRC7, CLN8, RAB11FIP1, AMN1, ADGRG3, H2AC4,
IRF2BP2, ZSCAN31, TNFAIP3, TMEM88, CRKL, MACC1, PLEKHA4, LINC02212, BEST1, MIR3190, SLC2A1, SLC2A1-DT, BTG2-DT, BTG2, LINC01354, TXNDC2, IFT56, GARIN4, CD7, TMEM120B, ZNF184, CREB3L2, AKR1D1, IRF2BPL, LINC02288,
ATP6V1G2, BTN2A2, ADAMTS14, NFKBIL1, CLIC1, CYB5D1, SECTM1, ATP6V1G2-DDX39B, PTP4A2, MSH5, MSH5-SAPCD1, TRIB3, FOS, RNU4-2, SLC1A5, MIR616, RNU4-1, DDIT3, RN7SL215P, RNA5SP449, MBD6, MYO18B, RN7SKP249, DDAH2, DDX39B,
DDX39B-AS1, RN7SL862P, MIR6758, SACK1A, VIM, MRPS10, LINC01816, H4C5, SNORD84, H2BC10, LINC01641, VIM-AS1, LINC01220, RN7SL709P, CDC14A, BTN3A1, RBCK1, TM4SF19, HKDC1, TM4SF19-DYNLT2B, DYNLT4, PLK3, NR4A3, RNA5SP478, H3C8,
BTBD19, ACSL1, LINC02265, ZFP36L2, SNORD25, SNORD26, SNORD27, SNORD28, SNORD30, SNORD22, WDR74, RNU2-2, RNU1-108P, CSNK1D, SNHG1, CLIC4, SLC3A2, HEXIM1, SIRT4, H2BC7, HLA-DMA, CD55, H2AC7, EGLN3-AS1, CCDC9,
LINC01126, BRD2, LITAF, GASAL1, LDLR, TSPYL1, RNU6-910P, RPS6KC1, LINC00656, GTF2H1, HPS5, PRKAR2B, GUCA1B, IFI35, PFKFB2, TNFSF9, RPL27, H3C4, PLAAT2, H2BC3, LUADT1, EPAS1, C1orf116, ZNF217, RSPH9,
LINC01353, MIR661, LY6G6C, WDR81, MIR22, ENSA, MIR22HG, DUSP1, RPS24, FPR1, ADGRF3, MCL1, RPL15, GDF15, RNU6-487P, RAB33A, MOV10, SNORD117, MAP1LC3B2, PMAIP1, H3C3, FAM174B, PSAP, LINC01629, SLC7A11,
TLCD2, MIR21, H2BC8, CRPPA, MIR3175, H2AC8, VAMP2, KLF2, LINC00534, FMNL1, ODAD1, CCND3, SIRT7, POLR3A, OLMALINC, RNU6-194P, FPR3, ARL4A, MIR6088, TAF8, MPIG6B, EMP3, LINC02416, USF1, ZC3H4,
SAE1, NQO2, LINC01011, CPED1, SNAP23, ZNF106, AIFM1, ADAR, MAFG, CHD2, TCEANC, MILIP, MIR4494, RNA5SP120, NR1D2, WEE1, RN7SL190P, LTA, RN7SL392P, PER1, TUBB2A, LINC00887, ADAMTSL4-AS1, NKIRAS1, CNST,
TFB2M, MIR493, TMSB4X, LY6G6D, LIG3, ITGB1-DT, SNORD118, ARHGAP9, CCT6B, RNU5E-6P, PANDAR, BEST4, RN7SL734P, RNU1-52P, MIR3128, PLEC, H4C4, CCRL2, MDS2, LINC01094, CDKN1A, PCYT2, LY6G6E, ANXA1, ROPN1L,
MIR619, NMI, RPS9, RHOC, PHYHIP, FOSB, YWHAQ, RNVU1-34, COQ4, CTSD, PRDX5, TRMT112, TRABD2A, TNF, TRUB2, ZBED8L, ZNF655, TSTD1, RNU6-850P, RNU6-450P, PIEZO1, NRSN2-AS1, H3C6, NUP153, ATP2B4,
ATF3, SEMA4A, RNU6-1243P, TMSB10, RNA5SP493, SERPINH1, ZNF487, IL23A, RHOG, DUSP5, MXI1, VAMP5, PAN2, ETFB, PRRC2A, SLC4A1, DCUN1D3, ERI2, INSIG1, ZNF830, SNORA38, RNF181, MIR770, MIR148B, TMEM107,
MIR6131, LYRM1, LINC00607, RTN4, HEXIM2, RN7SL600P, THAP8, H4C3, WDR62, MAFK, TM4SF19-AS1, DYNLT2B, USP2, DDX59, KDM7A-DT, USP2-AS1, RNA5SP240, KDM7A, CCDC88B, CFAP45, MIR4259, TLK1, TMEM245, RN7SL356P, R3HDM4,
KISS1R, ARID3A, GTPBP3, ANO8, PSMA3, PFDN2, NIT1, HMBS, MIR337, CACYBP, F11R, C12orf76, SAMSN1-AS1, RN7SL39P, NRSN2, RNU7-40P, GNL1, RN7SL507P, PRKCZ-AS1, LINC02139, RNU6-148P, DEDD, PRR3, ABT1, MIR1303,
LINC01484, LINC02577, TRANK1, MIR4736, RRP8, ILK, H1-6, RN7SL473P, CCL24, RHBDD2, MIR3189, RNU6-307P, ORC1, PRPF38A, VSIG10L, CLDND2, FEM1A, TSEN34, MBOAT7, MIR6821, MIR7155, LINC02213, INTS1, RN7SL744P, LINC00184,
YWHAG, USP39, STX5, LINC01132, MED15, KLHL22, GRINA, H2AX, SNORA3C, TAGLN2, TMEM150A, ATP6V0A1, RAP1GAP, CPNE5, MIR3945, IER2, STX10, WBP4, SERPINE1, RNA5SP124, SLC6A6, LY6G6F, ELF1, TAF10, RNU7-38P,
MIR320A, POLR3D, RN7SL568P, PIM3, SNORD38A, SAPCD1, UBE2O, TPCN1, DRC10, MYH9, MIR142, AANAT, PDIK1L, RNU6-384P, RHOH, CLCN6, SNORD46, MIR6832, EPB41, ATF6, ITGB1, MTHFR, LTB, MIAT, TPP1,
SNORD55, NAMPT, NSL1, TATDN3, STAT2, RPS8, STIM1, RUNDC1, TSPOAP1, PTGES3L-AARSD1, PTGES3L, MCCD1, PLCD3, KIF13A, CD69, RNY4P16, H1-2, RNA5SP204, ANXA4, MIR4687, ABCF1, RNU7-151P, MIR4645, TNFRSF8, TRDMT1,
TULP2, LINC01366, C2CD2L, VAT1, SERTAD1, RN7SKP91, ID1, SAPCD1-AS1, PICALM, RN7SKP241, RNU7-124P, RND2, PSMA5, ACBD4, GAPLINC, AIF1, SLC7A8, PPCDC, NFIX, PCBP1-AS1, MSL1, RNU6-1088P, ABHD16A, SUPT4H1, RNU6-40P,
FRMD8, LINC01412, LINC02525, LINC00173, ESYT1, RNA5SP443, ZC3H10, NR1D1, RN7SL36P, AIG1, MRPL1, E2F3, TMIGD1, C2orf68, MIR3193, TEX41, TMEM87A, RNU6-471P, LCP2, NEU1, GANC, MDM2, GNG5, ADAMTS6, GABARAPL1,
EIF4G3, RNY4P34, UTP18, LINC00964, NKG7, ANP32E, SRP54-AS1, SRP54, GLYAT, RNU4ATAC, PUS10, MIR3137, RNU5E-1, PEX13, XXYLT1-AS2, RAC2, THAP9, HPS1, FAM111A-DT, DUSP10, DDX3X, MBTD1, RNU5E-4P, LINC02026, N4BP2,
AP2S1, LGALS1, CLIP1-AS1, ELOA-AS1, PITHD1, FAM111A, RCSD1, CD63, HM13-AS1, THAP9-AS1, EMG1, EPS15, PPP1R9B, RNA5SP236, LST1, PHB2, RPL41, PES1, RNU6-392P, RN7SL466P, DUSP12, ARID5B, RNU2-17P, TCN2, SEC31A,
MSANTD3, RBM39, ANXA11, MAFF, S100PBP, HFE, YPEL5, SDE2, RNF130, APOF, SSH1, H2AC21, H2BC21, H2AC20, BOLA1, GDPD4, DMTF1, WDR25, RNU5D-1, ID2, MRPL48, RNY3P11, FCRLB, SNORD13, NUCB1,
KNL1, BACH1, TTI2, ASIC4, H1-0, PROSER2-AS1, ABCG1, WARS1, NOP58, SOCS1, LAPTM4B, CEBPE, ID2-AS1, ADGRA2, LINC01151, IGF2BP3, POU2F1, ZNF143, RBM43, INTS7, YARS1, DTL, MYCL, RNU5F-1, VPS11,
GYPC, GCAT, INAFM1, GALNT5, BCL10, MAGOHB, CYP4A22-AS1, GSN-AS1, LINC00853, TUBA1B, MDM4, PRECSIT, ZEB2, PAFAH2, RNU6-990P, ILF3-DT, NRAV, LINC00189, SCARNA12, TSPOAP1-AS1, RNF10, RHOBTB3, RNF212B, EIF2S2, ILF3,
POLR1HASP, PPP1R11, RN7SL649P, AAK1, ARID3B, MIR4646, C10orf95, SDSL, H1-3, RIC1, RN7SL63P, SIGLEC15, LMNA, DENND4A, ADARB1, BCL3, CDT1, RDUR, TIPE1, SNRPD2, QPCTL, LRRC41, UQCRH, RNU6-436P, COQ5,
HCG27, RNU7-97P, KLF1, MIR431, H2BC4, LINC01635, LINC00339, LINC01258, GCDH, SNORD42B, SNORD4A, SNORD42A, SNORD4B, NEK8, ZFP36L1, RMI2, STAT1, SYNGAP1, TBC1D14, DAO, CFAP68, C5orf47, H2AC6, NR4A2, NOP16,
ZEB2-AS1, ARHGAP30, AREG, CHMP1B-AS1, CHMP1B, MYEOV, PIM1, DYRK1A, ZBED1, LINC01303, PPP1R35, HIGD2A, ALG9, SLC5A11, LINC01694, MBNL1, CAVIN1, USP48, RNU6-797P, CHASERR, PC, ATF7, TLCD1, RPL23A, PARP16,
RNU5B-1, ASIC3, MADD, TES, ZFYVE16, PKM, CUTA, RNU5A-1, NPB, RNU1-88P, TNFRSF1A, RN7SL391P, MIR141, RNU6-560P, LINC00857, PDZK1IP1, CFAP20, UFC1, SELPLG, MIR6883, GART, MIR6501, CD164, MIR433, TOR4A,
C10orf95-AS1, ITFG1, PHKB, RASSF5, PLAAT4, SDC3, MIR200C, TEX9, MEX3A, SLC67A1, MRPS16, SSBP3, MAPK1, SON, TAP1, PSMB8, PSMB8-AS1, PSMB9, MIR6831, SRA1, SLC35A4, TMEM144, MIR200CHG, IKBKE-AS1, IBA57,
RPL6, PTPN11, NOL12, FANCC, APBB3, LINC01973, SLC25A37, RNU6-1187P, IBA57-DT, DYNC2I1, POLR1H, RAB34, SNORD43, SNORD83A, SNORD83B, FOXO3, CRYBB1, CRYBA4, MIR6730, RNU6ATAC18P, ANAPC13, RN7SL200P, CCNG2, USP6NL, CLIP3,
ABCB8, RNU6-1208P, ETV1, MIR3945HG, SLC35F6, CENPA, MAP3K14-AS1, RFX7, CEP63, MLLT1, FDXACB1, NBAS, MIR3188, SCD, LSM5, AVL9, ARL6IP5, HCG20, SLC25A45, HMOX1, ZSCAN12, DHRSX, STK40, PIP5KL1, KIF2C,
DRC1, DNASE2, BLVRA, NPL, JUND, LAPTM5, TMEM140, U2SURP, LINC01531, ELL2, PPM1J, PGD, ISG15, RPL3, BYSL, NECTIN4, ITPR1, PRSS21, RN7SKP292, MED20, PRSS33, CUEDC1, HSP90AB1, MIR127, LILRB3,
PLA2G6, MIR6796, TUBA4B, ITPR1-DT, LUZP6, LIMD1, LRRC3C, ZG16B, APOL2, APOL1, PCYT1A, YWHAE, SUPV3L1, APOM, LAMTOR5, SLC68A1, RN7SL385P, CCDC97, BAG6, TRAFD1, STK11, HES4, IGF2R, MIR6886, MAN2A2,
ZFP69B, SDS, HS1BP3-IT1, RNU1-7P, LINC01714, ORMDL3, C1S, IFITM10, MYL12A, DHRS3, RN7SKP123, PAQR9, YOD1, ATG9B, PTPRH, CD53, NCR3, MYL12B, FTL, NAIF1, SLC25A25, RNA5SP494, FCRLA, PRX, SNORD58B,
SNORD58A, SNORD58C, C18orf32, MIR1539, C6orf141, RPL17-C18orf32, SPEN, CYRIB, RPL17, CTTN, ITGA5, LINC01154, MIR8085, MINDY1, PRUNE1, KLHDC9, MARCHF2, MARS1, PYCR1, ZCWPW1, MBNL2, LBR, TM2D1, AARSD1, RNU7-107P,
NAV2-AS3, RDH5, MEPCE, CHIT1, ZNF77, MIR6855, PPP1R15B, CDC37, STX2, TEX19, ELF2, RN7SL311P, LINC01778, ARG2, MYL6B, RNU6-777P, HIBCH, TMEM154, GPATCH1, ST6GALNAC4, ZNF683, SNORD70, DPAGT1, SBNO2, SLC25A33,
TXNIP, MIR432, GLA, RPL36A-HNRNPH2, DNAJC9, CYSTM1, HNRNPH2, SARS1, BLOC1S3, SERTAD3, BOD1L2, HCG9, RPL36A, SLC4A2, BTK, SERPINB9P1, PLIN2, SNHG30, SNORD7, AP2B1, SLC67A1-AS, GATA1, HIPK4, ESRRA, CARHSP1,
MIR136, TRAPPC6A, RNA5SP245, CDKN1C, TICAM1, MAN1A1, CASC3, PEX12, RTL1, S100Z, PDE6A, MAP3K8, RNU6-950P, INPP1, MIR3925, STARD4, DHX9, NFKBIE, SLC35B2, MIR4647, ZNF510, EIF1, SEMA4B, MME, HDAC6,
CDK5, MAP3K14, RPL7, RDH10, NMT2, EEF1G, COPA, NCSTN, STARD4-AS1, TRAPPC10, RN7SL494P, MFRP, RN7SKP211, SGCA, SPACDR, CYP27B1, CDK4, MARCHF9, EEF1AKMT3, CCR7, RN7SL371P, ERCC1, TEX14, UBA3, MFSD12,
HMG20B, FMC1-LUC7L2, RNA5SP75, ITPRIPL2, GBA1, SACK1C, RNU6-661P, VAPA, SMAD3, UBAC1, MIR6747, AHNAK, RNU6-348P, DNAJC9-AS1, KCNH2, ILRUN, TAP2, COPB1, CHCT1, CCR10, CNTNAP1, GSE1, RAD51C, GLB1L, STK16,
LINC01993, CYTL1, RNU6-1219P, CHMP3, METTL1, SRSF3, KIAA0513, ANKRD33, NABP1, SACK1C-AS1, LUC7L2, USP36, CD27-AS1, CD27, TAPBPL, GPR84, PTGES, BMPR1A, IKZF4, SOCS2-AS1, ETS2, GSR, UBXN8, UFSP1, SRRT,
SOCS2, EIF6, H4C6, ACTN4, ACHE, YES1, ACTL9, ZSWIM8, RNU6-1080P, CTSL, RN7SL418P, VWA7, C1orf52, MIR877, MOV10L1, KLHL6-AS1, CLIP1, MIDEAS, POLH-AS1, RNU6-919P, KLHL6, MYL6, NELFE, MIR1236, SKIC2,
WHR1, IRF2, HDC, FAM89A, E2F2, LINC01348, LRRC25, FMC1, ACVRL1, MIR4655, SLFN14, PDE4A, CDC42BPA, RNU6-776P, RN7SL346P, DXO, TNP2, MPP1, RNF39, PROCA1, LYPLA2, RN7SL62P, ZYG11B, PAQR9-AS1, TRAK1,
PLEKHH3, ZP3, EIF4EBP3, LINC00243, MIR5194, LINC01485, RN7SL186P, TAF13, TMEM167B, SCARNA2, TUBA4A, DNAJB2, THUMPD3-AS1, DYNLL1, THRAP3, SRSF9, TGM3, TMEM86B, SLC1A7, C6orf47-AS1, COTL1, PHF1, CBARP, NACC1, ARID5A,
PTK2, LIPC, ITGA7, BLOC1S1, SNORA59A, LINC00886, MTMR4, TRIT1, PDCD4-AS1, PDCD4, TRMT1, IL26, CHCHD1, TBL2, DMXL2, SGK1, PPIL3, RNU6-312P, CLK1, NIF3L1, GDPD5, ADORA2B, MIR1293, DUSP6, DPM2,
SMAP2, KLRD1, ECE1, EGR3, BIN3, RNU7-45P, AGRN, RN7SL444P, GJC2, LINC01344, RNA5SP424, SMCO1, MIR4257, RNU7-88P, P2RX4, AHI1-DT, CEBPB-AS1, LINC01273, CEBPB, SETD5, AHI1, RN7SL15P, GSDME, ABHD8, IQCN,
LIPC-AS1, USP49, CLIP2, USP21, GUK1, KLF11, LIN28A, PTPN6, CCDC26, ELF3-AS1, SNORA9, MYO1G, MIR4530, ZFP36, PLEKHG2, BZW2, GMPPA, TUBB4A, RNU7-1, MIR4662B, C19orf47, WDR46, MIR6873, B3GALT4, PFDN6,
MIR6834, AMBRA1, RGL2, CC2D1B, PLD3, VPS52, CARINH, ELF3, ALDH1A2, RNF168, RPS18, FLNC-AS1, ATP6V1F, SORT1, SRGN, ANKMY2, SNHG15, MIR4713, EIF2AK3, PRM3, RNU7-181P, TMEM151B, DERL1, TBC1D31, SERPINB1,
DHRS13, MIR6804, STEAP1B, COQ7, AFF1, SNORA24B, STRN4, LINC02569, BORCS6, MIR218-2, PPP2CA, RNU5B-3P, ATP5F1D, MSANTD3-TMEFF1, RNU6ATAC4P, LINC01711, STX16, STX16-NPEPL1, DDA1, NHLH1, CHRNA9, SEPTIN1, ZNF771, CTPS1, MIR3661,
SEPTIN4-AS1, C12orf57, MAN1A2, MIR5092, TOR1B, SACK1A-AS1, S1PR4, FKRP, RNU6-192P, NPPA-AS1, PTPRJ, RNA5SP365, GDF11, GABARAPL2, LINC01004, HOOK2, MIR6729, C6orf47, NAA25, SNORA7B, RNU6-29P, ATP2C1, ELF4, RNF213, ZNF48,
CFB, LINC02901, RNU6-9, GSDMB, VCL, GIPC3, NRM, PPP1R18, MDC1-AS1, LEP, PIK3CB, MLXIP, SLC35D4, RIOK3, IL22, HK2, ZNF687, RNU6-1105P, EIF4A2, STAM, RNU7-69P, MED16, STRIP1, RN7SL363P, PRM2,
ZCCHC7, MYADML2, ABALON, TAFA3, MDC1, IL1R1, STAM-DT, HAPSTR1, NDST2, ZSWIM8-AS1, CAPN2, HNRNPL, ECH1, TNFSF10, MIR5004, RN7SL208P, MTURN, PI4KB, ADAMTSL4, CCR5, FAM184A, ADAT1, SLC44A4, RNVU1-32, LINC02457,
STAT3, RN7SL668P, NOS3, NCLN, RPS26, EID3, PRTFDC1, IARS1, LRRN2, KMT2E, NCOA7, RN7SL491P, HM13, CENPP, VSIG8, LONP1, SUOX, WHRN, CXXC5-AS1, KMT2E-AS1, MIR3163, UBE2D3, HMGN4, RN7SL126P, CATSPERD,
NOL8, CISD2, PRSS22, KPNA6, PALLD, GP6, ERVFRD-1, STXBP5, APRT, NXNL1, SLC27A1, H2BC6, MIR5093, PIGU, TP53INP2, DNAH17, RN7SL812P, NES, RN7SL353P, LINC02517, MPV17, GTF3C2-AS1, S100A4, S100A3, S100A5,
S100A6, RAB8B, SV2A, SNORD72, STXBP5-AS1, SNORD2, ST6GALNAC6, TMOD3, PFKP, DCTN2, CALHM3, NEURL1, HIVEP1, HBG1, CYREN, BAX, CATSPERZ, PRPF8, RNU6-880P, ABCC3, RPL37, GATAD2A, SPATA9, MYB, GLI1,
LINC01703, SPPL2A, COA7, STRN3, TMEM44-AS1, MIR145, LINC01259, ENOPH1, POLR3GL, SNORA84, PTPN23, UGCG, MIR3651, SPNS1, ANKRD34A, IRGC, BRPF1, OGG1, ACIN1, C14orf119, HSF5
